Organism: Macaca mulatta
Source: Gene Ontology annotations
Aspect: biological process
Evidence codes: IEA electronic annotation

Genes annotated directly (2):
- TOP2A (DNA topoisomerase II alpha): involved in, IEA
- TOP2B (DNA topoisomerase II beta): involved in, IEA

GO term: positive regulation of single stranded viral RNA replication via double stranded DNA intermediate
Any process that activates or increases the frequency, rate or extent of retroviral genome replication.
Identifier: GO:0045870
Synonyms: positive regulation of retroviral genome replication; up regulation of retroviral genome replication; up-regulation of retroviral genome replication; upregulation of retroviral genome replication
Parent terms: is a positive regulation of viral genome replication; is a regulation of single stranded viral RNA replication via double stranded DNA intermediate; is a positive regulation of RNA biosynthetic process
Regulates: positively regulates single stranded viral RNA replication via double stranded DNA intermediate
